Organism: Homo sapiens
Source: PanelApp Australia gene panels (green: diagnostic grade; amber: borderline; red: low evidence) (part 3 of 5)

Genes on the panel, continued:
- GSPT2: green, (x-linked; Neurodevelopmental disorder, MONDO:0700092, GSPT2-related) PMID:28414775 PMID:41420488
- KCNN2: green, (monoallelic; Neurodevelopmental disorder with or without variable movement or behavioural abnormalities, MIM#619725) PMID:33242881
- ARID1B: green, (monoallelic; Coffin-Siris syndrome 1 MIM#135900)
- TMEM163: green, (monoallelic; Hypomyelinating leukodystrophy, MONDO:0019046) PMID:35455965
- PNPT1: green, (biallelic; Combined oxidative phosphorylation deficiency 13, MIM# 614932) PMID:33158637 PMID:31752325
- HOXA1: amber, (biallelic; Bosley-Salih-Alorainy syndrome, MIM#601536 and Athabaskan brainstem dysgenesis syndrome, MIM#601536)
- PPFIBP1: green, (biallelic; Neurodevelopmental disorder with seizures, microcephaly, and brain abnormalities, MIM# 620024) PMID:35830857
- PUM1: green, (monoallelic; Neurodevelopmental disorder with motor abnormalities, seizures, and facial dysmorphism, MIM# 620719) PMID:29474920 PMID:25768905
- CLN3: green, (biallelic; Ceroid lipofuscinosis, neuronal, 3, MIM# 204200; MONDO:0008767) PMID:7553855
- DALRD3: amber, (biallelic; Developmental and epileptic encephalopathy, 86 MONDO:0030054) PMID:32427860 PMID:39482881
- SLC12A5: green, (both monoallelic and biallelic (but biallelic mutations cause a more severe disease form); Developmental and epileptic encephalopathy 34, MIM# 616645; {Epilepsy, idiopathic generalized, susceptibility to, 14}, MIM# 616685) PMID:26333769 PMID:27436767
- LONP1: green, (both monoallelic and biallelic; CODAS syndrome, MIM#600373; mitochondrial disease (MONDO:0044970), LONP1-related) PMID:31636596 PMID:36353900
- MED11: green, (biallelic; Neurodegeneration with developmental delay, early respiratory failure, myoclonic seizures, and brain abnormalities, MIM# 620327) PMID:36001086
- UNC13A: green, (both monoallelic and biallelic; Neurodevelopmental disorder with speech delay, movement abnormalities, and seizures, MIM# 621456; Neurodevelopmental disorder with hypotonia, epilepsy, and abse) PMID:27648472 PMID:28192369
- KARS1: green, (biallelic; Leukoencephalopathy, progressive, infantile-onset, with or without deafness MIM#619147) PMID:26741492 PMID:31618474
- ABCA2: green, (biallelic; Intellectual developmental disorder with poor growth and with or without seizures or ataxia, 618808) PMID:30237576 PMID:29302074
- EXOSC8: red, (biallelic; Pontocerebellar hypoplasia, type 1C, MIM#616081) PMID:24989451 PMID:29656927
- SLC1A3: green, (monoallelic; Episodic ataxia, type 6, MIM# 612656) PMID:19139306 PMID:16116111
- LMX1B (LIM homeobox transcription factor 1 beta): red, (monoallelic; Focal segmental glomerulosclerosis 10	MIM#256020; Nail-patella syndrome MIM#161200)
- SYNE1: red, (monoallelic; Neurodevelopmental disorder, MONDO:0700092) PMID:37096302
- KCND1: green, (x-linked; neurodevelopmental disorder MONDO:0700092, KCND1-related) PMID:38772379
- UBR5: green, (monoallelic; Neurodevelopmental disorder with speech delay and behavioral abnormalities, MIM# 621372) PMID:39721588
- TSEN2 (tRNA splicing endonuclease subunit 2): green, (biallelic; Pontocerebellar hypoplasia, type 2F, MIM#617026) PMID:23562994 PMID:18711368
- APC2: green, (biallelic; Cortical dysplasia, complex, with other brain malformations 10, MIM#618677) PMID:31585108
- TRAPPC6B: green, (biallelic; Neurodevelopmental disorder with microcephaly, epilepsy, and brain atrophy, MIM# 617862) PMID:28626029 PMID:28397838
- CLPB: green, (both monoallelic and biallelic; 3-methylglutaconic aciduria, type VII, with cataracts, neurologic involvement and neutropaenia, MIM# 616271; 3-methylglutaconic aciduria, type VIIA, autosomal d) PMID:25597510 PMID:34140661
- ALG9: green, (biallelic; Congenital disorder of glycosylation, type Il, MIM#608776) PMID:28932688
- NDUFA11: red, (biallelic; Mitochondrial complex I deficiency, nuclear type 14, MIM#618236) PMID:18306244 PMID:31074871
- GABBR1: red, (monoallelic; Neurodevelopmental disorder with language delay and variable cognitive abnormalities, MIM#620502)
- ANKRD11: green, (monoallelic; KBG syndrome, MIM#148050) PMID:29565525 PMID:30182498
- GNAO1: green, (monoallelic; Epileptic encephalopathy, early infantile, 17; Neurodevelopmental disorder with involuntary movements) PMID:28747448 PMID:30682224
- COG8: amber, (biallelic; Congenital disorder of glycosylation, type IIh, 611182) PMID:28619360 PMID:17220172
- USP25: red, (monoallelic; {Epilepsy, idiopathic generalized, susceptibility to, 19} MIM#621064) PMID:38875478
- ATP6AP2: green, (x-linked; Intellectual developmental disorder, X-linked, syndromic, Hedera type MIM#300423) PMID:23595882
- UBAP2L: green, (monoallelic; Neurodevelopmental disorder with impaired language, behavioral abnormalities, and dysmorphic facies, MIM# 620494; Delayed speech and language development) PMID:35977029
- ASH1L: green, (monoallelic; Mental retardation, autosomal dominant 52, MIM#617796) PMID:34373061 PMID:25961944
- NECAP1: amber, (biallelic; Epileptic encephalopathy, early infantile, 21, MIM#615833) PMID:24399846 PMID:30626896
- DPM2: amber, (biallelic; Congenital disorder of glycosylation, type Iu, MIM#615042) PMID:23109149
- THOC2: amber, (x-linked; Intellectual developmental disorder, X-linked 12 MIM#300957) PMID:29851191
- CSF1R: green, (both monoallelic and biallelic (but biallelic mutations cause a more severe disease form); Brain abnormalities, neurodegeneration, and dysosteosclerosis, (MIM#618476)) PMID:24336230
- WASF1: green, (monoallelic; Neurodevelopmental disorder with absent language and variable seizures , MIM#618707) PMID:29961568 PMID:34845217
- CREBBP: green, (monoallelic; Menke-Hennekam syndrome 1, MIM#	618332) PMID:29460469
- AKT3: green, (monoallelic; Megalencephaly-polymicrogyria-polydactyly-hydrocephalus syndrome 2 MIM#615937) PMID:22729224
- BOLA3: green, (biallelic; Multiple mitochondrial dysfunctions syndrome 2 with hyperglycinemia, MIM# 614299) PMID:30302924 PMID:29654549
- TRAPPC10: green, (biallelic; Neurodevelopmental disorder with microcephaly, short stature, and speech delay, MIM# 620027) PMID:30167849
- KCTD13: red, (monoallelic; Neurodevelopmental disorder (MONDO#0700092), KCTD13-related)
- CAMK2A: green, (both monoallelic and biallelic (but biallelic mutations cause a more severe disease form); ?Mental retardation, autosomal recessive 63 MIM#618095; Mental retardation, autosomal dominant 53 MIM#617798) PMID:29784083
- HACE1: green, (biallelic; Spastic paraplegia and psychomotor retardation with or without seizures, 616756; MONDO:0014764) PMID:26424145 PMID:26437029
- POLG: green, (biallelic; Mitochondrial DNA depletion syndrome 4A (Alpers type), MIM# 203700; Mitochondrial DNA depletion syndrome 4B (MNGIE type), MIM# 613662) PMID:30451971
- ADAR: green, (both monoallelic and biallelic; Aicardi-Goutieres syndrome 6, MIM# 615010; Dyschromatosis symmetrica hereditaria, MIM# 127400)
- DEGS1: green, (biallelic; Leukodystrophy hypomyelinating 18, MIM#618404) PMID:31186544 PMID:30620337
- ARFGEF2: green, (biallelic; Periventricular heterotopia with microcephaly (MIM#608097)) PMID:25160555 PMID:26126837
- H3-3B (H3.3 histone B): green, (monoallelic; Bryant-Li-Bhoj neurodevelopmental syndrome 2 MIM#619721) PMID:33268356
- BCS1L: green, (biallelic; Bjornstad syndrome, MIM# 262000; Leigh syndrome, MIM# 256000) PMID:24172246 PMID:17314340
- ADGRG1: green, (biallelic; Polymicrogyria, bilateral frontoparietal, MIM#606854) PMID:16240336 PMID:33299078
- NOVA2 (NOVA alternative splicing regulator 2): green, (monoallelic; Neurodevelopmental disorder with or without autistic features and/or structural brain abnormalities, MIM# 618859) PMID:32197073 PMID:35607920
- CDC42BPB: amber, (monoallelic; Chilton-Okur-Chung neurodevelopmental syndrome, MIM# 619841) PMID:32031333
- KMT2B: red, (monoallelic; Dystonia 28, childhood-onset	MIM#617284; Intellectual developmental disorder, autosomal dominant 68 MIM#619934) PMID:37309110
- MAST4: green, (monoallelic; neurodevelopmental disorder MONDO:0700092, MAST4-related) PMID:36910266 PMID:33057194
- MTHFS (methenyltetrahydrofolate synthetase): green, (biallelic; Neurodevelopmental disorder with microcephaly, epilepsy, and hypomyelination, 618367) PMID:30031689 PMID:31844630
- PDHA1: green, (x-linked; Pyruvate dehydrogenase E1-alpha deficiency - MIM#312170) PMID:8504309
- C19orf12: red, (both monoallelic and biallelic; Neurodegeneration with brain iron accumulation 4	MIM#614298)
- ATP6V0A1: green, (both monoallelic and biallelic; Developmental and epileptic encephalopathy 104 MIM#619970; Neurodevelopmental disorder with epilepsy and brain atrophy MIM#619971)
- TNPO2: green, (monoallelic; Intellectual developmental disorder with hypotonia, impaired speech, and dysmorphic facies, MIM# 619556) PMID:34314705
- PHGDH: green, (biallelic; Neu-Laxova syndrome 1, MIM# 256520; Phosphoglycerate dehydrogenase deficiency, MIM# 601815) PMID:24836451 PMID:25152457
- AGO1: green, (monoallelic; Neurodevelopmental disorder with language delay and behavioral abnormalities, with or without seizures, MIM# 620292) PMID:35060114 PMID:30213762
- RAB18: green, (biallelic; Warburg micro syndrome 3, MIM# 614222) PMID:11237903 PMID:23420520
- GRIN1: green, (both monoallelic and biallelic; Developmental and epileptic encephalopathy 101, MIM# 619814; Neurodevelopmental disorder with or without hyperkinetic movements and seizures, autosomal dominant) PMID:29365063 PMID:27164704
- GPHN: green, (both monoallelic and biallelic; Molybdenum cofactor deficiency C, MIM# 615501; Epilepsy) PMID:22040219 PMID:11095995
- PLA2G6: green, (biallelic; Neurodegeneration with brain iron accumulation 2B MIM#610217) PMID:30340910
- EIF2B5: green, (biallelic; leukoencephalopathy with vanishing white matter MONDO:0011380) PMID:11704758 PMID:12325082
- KCNA4: red, (monoallelic; Epilepsy, MONDO:0005027, KCNA4-related) PMID:40472070
- PLCB1: green, (biallelic; Epileptic encephalopathy, early infantile, 12 (MIM#613722)) PMID:24684524 PMID:20833646
- DLL1: green, (monoallelic; Intellectual disability; autism) PMID:31353024
- KCNQ5: green, (monoallelic; Mental retardation, autosomal dominant 46, MIM# 617601) PMID:28669405 PMID:30359776
- BRAF: green, (monoallelic; Cardiofaciocutaneous syndrome, MIM# 115150) PMID:34309696
- SMARCE1 (SWI/SNF related BAF chromatin remodeling complex subunit E1): red, (monoallelic; Coffin-Siris syndrome 5 MIM#616938)
- PEX7: green, (biallelic; Peroxisome biogenesis disorder 9B, MIM# 614879) PMID:11781871 PMID:12522768
- FSD1L: green, (biallelic; Neurodevelopmental disorder with seizures, spastic tetraparesis, and vision impairment, MIM# 621643) PMID:41720098
- JAKMIP1: amber, (monoallelic; Neurodevelopmental disorder (MONDO#0700092), JAKMIP1-related) PMID:29158550 PMID:26627310
- SLC25A1 (solute carrier family 25 member 1): green, (biallelic; Combined D-2- and L-2-hydroxyglutaric aciduria MIM#: 615182, MONDO:0014072) PMID:26870663 PMID:31527857
- RYR3: amber, (both monoallelic and biallelic; Developmental and epileptic encephalopathy MONDO:0100062, RYR3-related) PMID:25262651 PMID:39840699
- NUBPL: amber, (biallelic; Mitochondrial complex I deficiency, MIM#252010) PMID:23553477 PMID:20818383
- EMC10: green, (biallelic; Neurodevelopmental disorder with dysmorphic facies and variable seizures, MIM# 619264) PMID:32869858 PMID:33531666
- ZNF142: green, (biallelic; Neurodevelopmental disorder with impaired speech and hyperkinetic movements, MIM#618425) PMID:31036918
- KCNB2: amber, (monoallelic; neurodevelopmental disorder MONDO:0700092, KCNB2-related) PMID:38503299
- KCNN3: red, (monoallelic; Zimmermann-Laband syndrome 3 MIM#618658) PMID:31155282
- COQ2: green, (biallelic; Coenzyme Q10 deficiency, primary, 1, MIM# 607426; MONDO:0011829) PMID:16400613 PMID:17332895
- FH: green, (biallelic; Fumarase deficiency, MIM#606812) PMID:20301679 PMID:10805328
- LIPT2: green, (biallelic; Encephalopathy, neonatal severe, with lactic acidosis and brain abnormalities, MIM#617668) PMID:28757203
- ATP11A: green, (monoallelic; Focal epilepsy MONDO:0005384, ATP11A; Leukodystrophy, hypomyelinating, 24 MIM#619851) PMID:34403372 PMID:39432785
- PTPN23: green, (biallelic; Neurodevelopmental disorder and structural brain anomalies with or without seizures and spasticity, MIM# 618890) PMID:31395947 PMID:29899372
- BAIAP2: green, (monoallelic; Developmental and epileptic encephalopathy 120, MIM# 621468) PMID:41133935 PMID:38149472
- MT-TT: green, (mitochondrial; Mitochondrial disease (MONDO:0044970), MT-TT-related) PMID:32083134 PMID:8769114
- CPA6: red, (both monoallelic and biallelic; Epilepsy, familial temporal lobe, 5, MIM#614417; Febrile seizures, familial, 11, MIM#614418) PMID:25875328 PMID:21922598
- PMPCB: green, (biallelic; Multiple mitochondrial dysfunctions syndrome 6, MIM#	617954) PMID:29576218
- WDR45B: green, (biallelic; Neurodevelopmental disorder with spastic quadriplegia and brain abnormalities with or without seizures, MIM# 617977) PMID:21937992 PMID:28503735
- ATP2B2: green, (monoallelic; Neurodevelopmental Disorder, MONDO:0700092, ATP2B2-related)
- FOLR1: green, (biallelic; Neurodegeneration due to cerebral folate transport deficiency, MIM# 613068) PMID:19732866 PMID:30420205
- TRRAP: green, (monoallelic; Developmental delay with or without dysmorphic facies and autism, MIM#618454) PMID:30827496 PMID:28628100
- CLDN5: green, (monoallelic; Syndromic disorder, MONDO:0002254, CLDN5-related)
- DHCR24: green, (biallelic; Desmosterolosis, MONDO:0011217)
- TEFM: green, (biallelic; Combined oxidative phosphorylation deficiency 58, MIM# 620451) PMID:36823193
- STRADA (STE20 related adaptor alpha): green, (biallelic; Polyhydramnios, megalencephaly, and symptomatic epilepsy, OMIM:611087; Polyhydramnios, megalencephaly, and symptomatic epilepsy, MONDO:0012611) PMID:17522105 PMID:27170158
- VAMP2: green, (monoallelic; Neurodevelopmental disorder with hypotonia and autistic features with or without hyperkinetic movements	618760; Cortical visual impairment) PMID:30929742
- ROGDI (rogdi atypical leucine zipper): green, (biallelic; Kohlschutter-Tonz syndrome, MIM# 226750) PMID:22424600 PMID:23086778
- AFG2A: green, (biallelic; Epilepsy, hearing loss, and mental retardation syndrome, MIM# 616577) PMID:27246907 PMID:29343804
- VPS11 (VPS11 core subunit of CORVET and HOPS complexes): green, (biallelic; Leukodystrophy, hypomyelinating, 12, MIM#616683) PMID:27120463 PMID:26307567
- ADARB1 (adenosine deaminase RNA specific B1): green, (biallelic; Neurodevelopmental disorder with hypotonia, microcephaly, and seizures, 618862; Intellectual disability) PMID:32220291 PMID:32719099
- TUBB: green, (monoallelic; Cortical dysplasia, complex, with other brain malformations 6, MIM# 615771) PMID:23246003 PMID:32085672
- TRAPPC4: green, (biallelic; Neurodevelopmental disorder with epilepsy, spasticity, and brain atrophy, MIM# 618741) PMID:31794024
- GPAA1: green, (biallelic; Glycosylphosphatidylinositol biosynthesis defect 15, MIM# 617810) PMID:29100095
- MAGI2: red, (monoallelic; Monogenic epilepsy, MONDO:0015653, MAGI2-related) PMID:26030165 PMID:25497044
- NDUFS2: amber, (biallelic; Mitochondrial complex I deficiency, MIM#252010) PMID:23266820 PMID:22036843
- TUBB2B: green, (monoallelic; Cortical dysplasia, complex, with other brain malformations 7, MIM# 610031) PMID:19465910 PMID:22333901
- CLCN2: red, (monoallelic; {Epilepsy, juvenile myoclonic, susceptibility to, 8}, 607628; {Epilepsy, juvenile absence, susceptibility to, 2}, 607628) PMID:23707145 PMID:19191339
- KCNC1: green, (monoallelic; Epilepsy, progressive myoclonic 7 (MIM#616187); Intellectual disability) PMID:28145425 PMID:31353862
- VPS51: green, (biallelic; Pontocerebellar hypoplasia, type 13, MIM#	618606) PMID:40565173 PMID:30624672
- ALG3: green, (biallelic; Congenital disorder of glycosylation, type Id, MIM# 601110) PMID:31067009
- ELFN1 (extracellular leucine rich repeat and fibronectin type III domain containing 1): green, (biallelic; Dursun-Ozgul neurodevelopmental syndrome, MIM# 621344)
- DARS2 (aspartyl-tRNA synthetase 2, mitochondrial): amber, (biallelic; Leukoencephalopathy with brain stem and spinal cord involvement and lactate elevation, MIM#	611105) PMID:17384640 PMID:15002045
- DPAGT1: green, (biallelic; Congenital disorder of glycosylation, type Ij, MIM# 608093; DPAGT1-CDG MONDO:0011964) PMID:12872255 PMID:22492991
- FBRSL1: amber, (monoallelic; Camptodactyly, impaired intellectual development, and facial dysmorphism syndrome, MIM# 621722) PMID:32424618 PMID:41232796
- DNM1L (dynamin 1L): green, (both monoallelic and biallelic; Encephalopathy, lethal, due to defective mitochondrial peroxisomal fission 1, MONDO:0013726)
- TMTC3: green, (biallelic; Lissencephaly 8, MIM#617255) PMID:27773428 PMID:28973161
- DNAJC6: amber, (biallelic; Parkinson disease 19a, juvenile-onset - MIM#615528; Parkinson disease 19b, early-onset - MIM#615528)
- FOXP1: green, (monoallelic; Intellectual developmental disorder with language impairment with or without autistic features, MIM#	613670) PMID:26633542 PMID:28741757
- SRD5A3: amber, (biallelic; Congenital disorder of glycosylation, type Iq, MIM#	612379) PMID:26219881
- SCO1: amber, (biallelic; Mitochondrial complex IV deficiency, nuclear type 4, MIM# 619048) PMID:11013136 PMID:19295170
- CAMLG: red, (biallelic; Congenital disorder of glycosylation type IIz, OMIM #: 620201) PMID:35262690
- KCNT1: green, (monoallelic; Epilepsy, nocturnal frontal lobe, 5, MIM# 615005; Epileptic encephalopathy, early infantile, 14, MIM# 614959) PMID:23086397 PMID:23086396
- AGA: green, (biallelic; Aspartylglucosaminuria, MIM# 208400) PMID:8333236
- BSCL2: green, (both monoallelic and biallelic; Encephalopathy, progressive, with or without lipodystrophy, MIM#615924; Developmental and epileptic encephalopathy, BSCL2-related, dominant, MONDO:0100062) PMID:11479539 PMID:15181077
- PGBD5: green, (biallelic; Neurodevelopmental disorder with seizures, hypotonia, and variable spasticity, MIM#	621482) PMID:41533792
- HCFC1 (host cell factor C1): green, (x-linked; Mental retardation, X-linked 3 (methylmalonic acidaemia and homocysteinaemia, cblX type) MIM# 309541) PMID:34164576 PMID:24011988
- PEX6: green, (biallelic; Peroxisome biogenesis disorder 4A (Zellweger), MIM#	614862) PMID:29220678
- MAST3: green, (monoallelic; Developmental and epileptic encephalopathy 108, MIM#620115) PMID:34185323
- RALGAPA1: green, (biallelic; Neurodevelopmental disorder with hypotonia, neonatal respiratory insufficiency, and thermodysregulation MIM#618797) PMID:32004447
- COL4A1: green, (monoallelic; Angiopathy, hereditary, with nephropathy, aneurysms, and muscle cramps MIM#611773; Brain small vessel disease with or without ocular anomalies MIM#175780) PMID:24628545 PMID:25719457
- SIX3 (SIX homeobox 3): amber, (monoallelic; Holoprosencephaly 2, MIM#157170)
- NSDHL: green, (x-linked; CK syndrome (MIM#300831)) PMID:21129721 PMID:15689440
- RAB3GAP2: amber, (biallelic; Martsolf syndrome, MIM#212720; Warburg micro syndrome 2, MIM#614225)
- NCOR1: green, (both monoallelic and biallelic; complex neurodevelopmental disorder, MONDO:0100038) PMID:32034166 PMID:31849593
- PPP2CA: green, (monoallelic; Neurodevelopmental disorder and language delay with or without structural brain abnormalities, MIM#618354) PMID:30595372
- ATP13A2: green, (biallelic; Kufor-Rakeb syndrome MIM#606693) PMID:30868101 PMID:21362476
- SRPX2: red, (x-linked; Epilepsy, MONDO:0005027)
- TCP1: green, (monoallelic; Intellectual developmental disorder with polymicrogyria and seizures, MIM# 621021) PMID:39480921
- H3-3A: green, (monoallelic; Bryant-Li-Bhoj neurodevelopmental syndrome 1 MIM#619720) PMID:33268356
- RPS6KC1: green, (biallelic; Neurodevelopmental disorder with spasticity, thin corpus callosum, and decreased brain white matter, MIM# 621460) PMID:41130203
- UBE3A (ubiquitin protein ligase E3A): green, (monoallelic; Angelman syndrome, MIM#105830) PMID:30842224
- SACS: amber, (biallelic; Spastic ataxia, Charlevoix-Saguenay type MIM#270550) PMID:35386405
- KRIT1: green, (monoallelic; Hyperkeratotic cutaneous capillary-venous malformations associated with cerebral capillary malformations MIM#116860; Cavernous malformations of CNS and retina	M) PMID:35836010 PMID:35444609
- PEX2: green, (biallelic; Peroxisome biogenesis disorder 5A (Zellweger), MIM#614866) PMID:14630978 PMID:23430938
- COL4A2: green, (both monoallelic and biallelic; Cerebral Palsy MONDO#0006497, COL4A2-related; Brain small vessel disease 2 MIM# 614483) PMID:33528536 PMID:33912663
- NBEA: green, (monoallelic; Neurodevelopmental disorder with or without early-onset generalized epilepsy, MIM# 619157; Intellectual disability) PMID:30269351 PMID:28554332
- CSTB: green, (biallelic; Epilepsy, progressive myoclonic 1A (Unverricht and Lundborg) MIM# 254800) PMID:32920378 PMID:18028412
- LMBRD2: green, (monoallelic; Developmental delay with variable neurologic and brain abnormalities, MIM# 619694; Global developmental delay) PMID:32820033
- TREX1: green, (monoallelic; Aicardi-Goutieres syndrome 1, dominant and recessive; Chilblain lupus) PMID:21937424
- NDUFV1 (NADH:ubiquinone oxidoreductase core subunit V1): green, (biallelic; Mitochondrial complex I deficiency, nuclear type 4 MIM#618225) PMID:34807224
- ZBTB47: green, (monoallelic; Neurodevelopmental disorder (MONDO#0700092), ZBTB47-related) PMID:37743782
- RRM2B: green, (biallelic; Mitochondrial DNA depletion syndrome 8A (encephalomyopathic type with renal tubulopathy) MIM#612075; Mitochondrial DNA depletion syndrome 8B (MNGIE type) MIM#61) PMID:24741716
- MT-ND4: green, (mitochondrial; Mitochondrial disease (MONDO:0044970), MT-ND4-related) PMID:12707444 PMID:16120329
- SATB2: green, (monoallelic; Glass syndrome, MIM# 612313; MONDO:0100147) PMID:32446642
- ALX4: red, (monoallelic; Parietal foramina 2, MIM#	609597) PMID:33269135
- RANBP2: green, (monoallelic; {Encephalopathy, acute, infection-induced, 3, susceptibility to} MIM#608033) PMID:32426208 PMID:35485383
- MTOR: green, (monoallelic; Smith-Kingsmore syndrome, MIM# 616638; Focal cortical dysplasia, type II, somatic, MIM# 607341) PMID:28892148 PMID:25878179
- ATP6V0C: green, (monoallelic; Epilepsy, early-onset, with or without developmental delay, MIM#620465; Epilepsy) PMID:33190975 PMID:33090716
- DENND5A: green, (biallelic; Epileptic encephalopathy, early infantile, 49, MIM# 617281) PMID:27431290 PMID:27866705
- PIGB: green, (biallelic; Developmental and epileptic encephalopathy 80, MIM# 618580) PMID:31256876
- RBMX: green, (x-linked; Intellectual developmental disorder, syndromic 11, Shashi type, MIM#300238; Gustavson syndrome, MIM# 309555) PMID:25256757 PMID:34260915
- PIGA: green, (x-linked; Multiple congenital anomalies-hypotonia-seizures syndrome 2, MIM# 300868, MONDO:0010466; Neurodevelopmental disorder with epilepsy and haemochromatosis, MIM# 30) PMID:22305531 PMID:24357517
- NF1: amber, (monoallelic; Neurofibromatosis, type 1 (MIM#162200)) PMID:34944956
- PIGP: green, (biallelic; Developmental and epileptic encephalopathy 55, MIM# 617599) PMID:28334793 PMID:31139695
- UMPS: green, (biallelic; Orotic aciduria - 258900; Epilepsy) PMID:25757096 PMID:33489760
- SATB1: green, (monoallelic; Kohlschutter-Tonz syndrome-like, MIM# 619229; Neurodevelopmental disorder) PMID:33057194
- EEF1A2: green, (monoallelic; Mental retardation, autosomal dominant 38, MIM# 616393; MONDO:0014617) PMID:24697219 PMID:32196822
- INTS8: red, (biallelic; ?Neurodevelopmental disorder with cerebellar hypoplasia and spasticity MIM#618572)
- MPDU1: green, (biallelic; Congenital disorder of glycosylation, type If, MIM# 609180; MPDU1-CDG, MONDO:0012211) PMID:11733564 PMID:11733556
- ZMYND11: green, (monoallelic; Mental retardation, autosomal dominant 30 MIM# 616083) PMID:32097528 PMID:34216016
- GALNT2: green, (biallelic; Congenital disorder of glycosylation) PMID:32293671
- EXOC7: green, (biallelic; brain atrophy; seizures)
- CERS1: green, (biallelic; Epilepsy, progressive myoclonic, 8 MIM#616230) PMID:24782409 PMID:21625621
- NPRL2: green, (monoallelic; Epilepsy, familial focal, with variable foci 2	617116; focal seizures) PMID:26505888 PMID:27173016
- CLCN4: green, (x-linked; Raynaud-Claes syndrome, MIM#300114; intellectual disability) PMID:27550844
- ALG6: green, (biallelic; Congenital disorder of glycosylation, type Ic (MIM#603147)) PMID:10914684 PMID:27498540
- TRIT1: green, (biallelic; Combined oxidative phosphorylation deficiency 35 MIM#617873) PMID:36049610
- DPM1: green, (biallelic; Congenital disorder of glycosylation, type Ie, 608799) PMID:23856421
- MT-TE: green, (mitochondrial; Mitochondrial disease (MONDO:0044970), MT-TE-related) PMID:8155739 PMID:21194154
- TRIP13: amber, (biallelic; Mosaic variegated aneuploidy syndrome 3, MIM# 617598) PMID:28553959
- GRM7: green, (biallelic; Epilepsy, microcephaly, developmental delay; neurodevelopmental disorder with seizures, hypotonia, and brain imaging abnormalities (NEDSHBA), MIM#618922) PMID:32286009 PMID:32248644
- RBFOX1: green, (monoallelic; Neurodevelopmental disorder (MONDO:0700092), RBFOX1-related)
- ELAVL2: green, (monoallelic; Neurodevelopmental disorder, MONDO:0700092, ELAVL2-related) PMID:42556336
- CHRNA7 (cholinergic receptor nicotinic alpha 7 subunit): red, (biallelic; intellectual disability; seizures) PMID:20979196 PMID:21596161
- CWF19L1: green, (biallelic; Spinocerebellar ataxia, autosomal recessive 17, MIM#	616127) PMID:33012273 PMID:36453471
- KDM6A: red, (x-linked; Kabuki syndrome 2	MIM#300867)
- MT-ATP8: amber, (mitochondrial; Mitochondrial disease MONDO:0044970, MT-ATP8 related) PMID:24153443 PMID:20207608
- VARS1: green, (biallelic; Neurodevelopmental disorder with microcephaly, seizures, and cortical atrophy; OMIM #617802) PMID:30755616 PMID:30755602
- OTX2: amber, (monoallelic; Microphthalmia, syndromic 5 610125) PMID:19965921 PMID:15846561
- C12orf57: green, (biallelic; Temtamy syndrome MIM#218340) PMID:29383837 PMID:31853307
- PLAA: green, (biallelic; Neurodevelopmental disorder with progressive microcephaly, spasticity, and brain anomalies, MIM# 617527) PMID:28007986 PMID:28413018
- TRIP12: amber, (monoallelic; Intellectual developmental disorder, autosomal dominant 49	MIM#617752) PMID:32424948
- TAF1C: amber, (biallelic; Neurodevelopmental disorder (MONDO#0700092), TAF1C-related) PMID:32779182
- BCL11A: red, (monoallelic; Dias-Logan syndrome, MIM#	617101) PMID:27453576 PMID:32903878
- TANC2: green, (monoallelic; Intellectual developmental disorder with autistic features and language delay, with or without seizures MIM#618906)
- SLITRK2: green, (x-linked; Intellectual developmental disorder, X-linked 111, MIM# 301107) PMID:35840571
- CTNNA2: green, (biallelic; Cortical dysplasia, complex, with other brain malformations 9, MIM#618174) PMID:30013181
- KCNA6: green, (monoallelic; Developmental and epileptic encephalopathy, MONDO:0100620, KCNA6-related) PMID:36318112 PMID:40472070
- EPM2A: green, (biallelic; Lafora disease MONDO:0009697) PMID:9771710 PMID:9931343
- ARFGEF1: green, (monoallelic; Developmental delay, impaired speech, and behavioral abnormalities, MIM# 619964) PMID:34113008
- HID1: green, (biallelic; Developmental and epileptic encephalopathy 105 with hypopituitarism MIM#619983) PMID:33999436
- GMPPB: green, (biallelic; Muscular dystrophy-dystroglycanopathy (congenital with brain and eye anomalies), type A, 14 615350) PMID:30257713
- POMT2: amber, (biallelic; Muscular dystrophy-dystroglycanopathy (congenital with brain and eye anomalies), type A, 2, MIM#613150)
- P4HTM: green, (biallelic; Hypotonia, hypoventilation, impaired intellectual development, dysautonomia, epilepsy, and eye abnormalities; OMIM #618493) PMID:25078763 PMID:30940925
- YIF1B: green, (biallelic; Kaya-Barakat-Masson syndrome, MIM# 619125; Central hypotonia) PMID:32006098
- FGF12: green, (monoallelic; Developmental and epileptic encephalopathy 47, MIM# 617166) PMID:32645220 PMID:27164707
- TPK1: green, (biallelic; Thiamine metabolism dysfunction syndrome 5 (episodic encephalopathy type) MIM#614458)
- TBCK: green, (biallelic; Hypotonia, infantile, with psychomotor retardation and characteristic facies 3, MIM# 616900) PMID:27040692 PMID:30103036
- SAMHD1: green, (biallelic; Aicardi-Goutieres syndrome 5, MIM# 612952) PMID:19525956 PMID:21102625
- NEXMIF: green, (x-linked; Mental retardation, X-linked 98, MIM# 300912) PMID:27358180
- RAB5C: green, (monoallelic; Neurodevelopmental disorder MONDO:0700092, RAB5C-related)
- PDHX: green, (biallelic; Lactic acidaemia due to PDX1 deficiency MIM#245349) PMID:20002125 PMID:34873726
- GLYCTK: green, (biallelic; D-glyceric aciduria, MIM# 220120) PMID:3588091 PMID:30637540
- OGT: red, (x-linked; Intellectual developmental disorder, X-linked 106	MIM#300997) PMID:28584052
- MLC1: green, (biallelic; Megalencephalic leukoencephalopathy with subcortical cysts (MIM#604004)) PMID:11254442 PMID:18757878
- DEAF1: green, (both monoallelic and biallelic; Neurodevelopmental disorder with hypotonia, impaired expressive language, and with or without seizures 617171; Vulto-van Silfout-de Vries syndrome 615828) PMID:30923367 PMID:26048982
- SLC25A22: green, (biallelic; Developmental and epileptic encephalopathy 3, MIM# 609304) PMID:15592994 PMID:19780765
- UNC13B: red, (both monoallelic and biallelic; Epilepsy) PMID:33876820
- NOL10: red, (biallelic; NOL10-related neurological disorder MONDO:0100545) PMID:41093997
- COQ9: green, (biallelic; Coenzyme Q10 deficiency, primary, 5, MIM#614654) PMID:19375058 PMID:26081641

Panel: Genetic Epilepsy
This panel was used by the Australian Genomics Epilepsy Flagship and is a consensus panel used and maintained by VCGS and RMH. This panel has been compared with the Genomics England Genetic Epilepsy panel and all discrepancies have been resolved, with reciprocal reviews provided to Genomics England, Feb 2020. The panel includes genes causing syndromic and metabolic conditions where epilepsy is a prominent and/or common feature. If clinical features suggestive of a metabolic or other multi-system disorder are present, we recommend also applying the other clinically relevant panels (e.g. mitochondrial). This is a consensus panel for the Gene-STEPs study (International Precision Child Health Partnership).
Parent terms: is a Neurology and neurodevelopmental disorders
